# Dissociative Amnesia

Organism: Homo sapiens
Source: DisGeNET, curated associations
Class: Mental or Behavioral Dysfunction

Associated genes (17):
- APP (amyloid beta precursor protein): score 0.30; CTD; 1 papers
- AVP (arginine vasopressin): score 0.30; CTD; 1 papers
- CSF2 (colony stimulating factor 2): score 0.30; CTD; 1 papers
- GNAI1 (G protein subunit alpha i1): score 0.30; CTD; 1 papers
- GNAI3 (G protein subunit alpha i3): score 0.30; CTD; 1 papers
- GRP (gastrin releasing peptide): score 0.30; CTD; 1 papers
- IL1A (interleukin 1 alpha): score 0.30; CTD; 1 papers
- IL2 (interleukin 2): score 0.30; CTD; 1 papers
- IL6 (interleukin 6): score 0.30; CTD; 1 papers
- NGF (nerve growth factor): score 0.30; CTD; 2 papers
- PDYN (prodynorphin): score 0.30; CTD; 1 papers
- POMC (proopiomelanocortin): score 0.30; CTD; 1 papers
- PREP (prolyl endopeptidase): score 0.30; CTD; 1 papers
- TAC1 (tachykinin precursor 1): score 0.30; CTD; 3 papers
- TRH (thyrotropin releasing hormone): score 0.30; CTD; 3 papers
- SIGMAR1 (sigma receptor chaperone 1): score 0.30; CTD; 1 papers
- HRH3 (histamine receptor H3): score 0.30; CTD; 1 papers

UMLS: C0236795
